Organism: Caenorhabditis elegans
Source: Gene Ontology annotations
Aspect: biological process
Evidence codes: IBA biological aspect of ancestor; IDA direct assay; IEA electronic annotation; IMP mutant phenotype

Genes annotated directly (7):
- ced-9 (Apoptosis regulator ced-9): involved in, IMP PMID:25896323
- dct-1 (NIP3 homolog): involved in, IMP PMID:25896323; IBA
- fndc-1 (FUN14 domain-containing protein fndc-1): involved in, IMP PMID:31153831; IMP PMID:31233739
- K02D10.1 (Glycerol-3-phosphate phosphatase;Putative NipSnap protein K02D10.1): involved in, IBA; IEA
- pdr-1 (E3 ubiquitin-protein ligase parkin;RBR-type E3 ubiquitin transferase;Ubiquitin-like domain-containing protein): involved in, IMP PMID:25896323; IMP PMID:26469957; IBA
- phb-2 (Mitochondrial prohibitin complex protein 2): involved in, IDA PMID:28017329
- pink-1 (Serine/threonine-protein kinase pink-1, mitochondrial): involved in, IMP PMID:25896323; IMP PMID:26469957

Genes annotated directly: involved in, IBA (20):
- lgg-2 (Protein lgg;Protein lgg-2)
- atg-9 (Autophagy-related protein 9)
- sqst-4 (ZZ-type domain-containing protein)
- atg-4.2 (Cysteine protease atg-4.2)
- sqst-3 (ZZ-type domain-containing protein)
- T07F12.4 (Protein kinase domain-containing protein)
- sqst-1 (ZZ-type domain-containing protein)
- atg-7 (Ubiquitin-like modifier-activating enzyme ATG7)
- atg-5 (Autophagy-related protein 5)
- sqst-2 (ZZ-type domain-containing protein)
- unc-51 (Serine/threonine-protein kinase unc-51)
- bec-1 (Beclin homolog)
- epg-8 (MRG domain-containing protein)
- lgg-1 (Protein lgg-1)
- atg-13 (Autophagy-related protein 13 homolog)
- Y105C5A.24 (Protein kinase domain-containing protein)
- gldi-4 (ZZ-type domain-containing protein)
- atg-4.1 (Cysteine protease atg-4.1)
- ZC247.1 (63 kDa sperm flagellar membrane protein)
- sqst-5 (ZZ-type domain-containing protein)

GO term: mitophagy
The selective autophagy process in which a mitochondrion is degraded by macroautophagy.
Identifier: GO:0000423
Synonyms: macromitophagy
Parent terms: is a autophagy of mitochondrion; is a macroautophagy
